Organism: Xenopus tropicalis
Source: Gene Ontology annotations
Aspect: molecular function
Evidence codes: IBA biological aspect of ancestor

Genes annotated directly (1):
- gal: enables, IBA

GO term: galanin receptor binding
Binding to a galanin receptor.
Identifier: GO:0031763
Parent terms: is a neuropeptide receptor binding
